transducin-mediated opsin signaling pathway
Canis lupus familiaris, Gene Ontology annotations

A G protein-coupled receptor signaling pathway that starts with an opsin molecule being activated by a photon. Opsins include rhodopsin and others visual receptors bind heterotrimeric transducin G proteins upon activation. Activated transducin alpha-subunit activates cGMP phosphodiesterase, which breaks down cGMP. The decrease in cGMP concentration leads to closure of cGMP-gated (CNG) channels, blockage of Na+ influx, and hyperpolarization of photoreceptor plasma membrane, leading to transmission of signal through synapses. The signal is terminated by phosphorylation of the C-terminal tail of rhodopsin by rhodopsin kinase to allow arrestin to bind and block G protein binding. Typical examples are rhabdomeric photoreceptors in the eyes of deuterostomes.

Identifier: GO:0141190
Synonyms: cGMP-mediated opsin signaling pathway; ciliary opsin-mediated signaling pathway; cyclic-GMP-mediated opsin signaling pathway; cyclic-nucleotide-mediated opsin signaling pathway; Gt-mediated opsin signaling pathway
Parent terms: is a G protein-coupled opsin signaling pathway
Aspect: biological process
Evidence codes: IEA electronic annotation; ISS sequence or structural similarity

Genes annotated directly (4):
- GNAT1 (G protein subunit alpha transducin 1): involved in, ISS
- GNAT2 (G protein subunit alpha transducin 2): involved in, IEA
- PDE6C (phosphodiesterase 6C): involved in, IEA
- RHO (rhodopsin): involved in, ISS
